GOBP_POSITIVE_REGULATION_OF_COMPLEMENT_ACTIVATION
Mus musculus, MSigDB 2026.2.Mm, GO biological process

positive regulation of complement activation

Exact source: GO:0045917

Members (7):
C3, C6, Cfp, Il1b, Mbl2, Phb1, Trem2
